Organism: Drosophila melanogaster
Source: Gene Ontology annotations
Aspect: biological process
Evidence codes: IEA electronic annotation

Genes annotated directly (1):
- Duox (Dual oxidase): involved in, IEA

Further genes annotated to more specific terms (87):
Alh, Apc, Apc2, arm, ATP7, Axn, Burs, CCAP-R, CG33557, Cht12, Cht2, Cht5, Cht6, Cht7, Cht8, Cht9, ck, crc, CrebA, Ddc, dpy, e, ecd, EcR, Eh,
Eig71Ee, Eip75B, Eogt, ETH, fz, fz2, Gld, Hmgcr, Hug, Idgf1, Idgf3, Idgf4, Idgf6, Itpr, jar, knk, l(2)gl, Lcp1, Lcp2, Lcp3, Lcp65Ab1, Lcp65Ag1, Lcp9, lgs, Lpt,
Mes2, Mmp1, Npc1a, obst-A, pan, Pburs, pio, Pka-R1, ple, pot, Pu, pygo, rig, rut, Sar1, Sec13, Sec23, serp, sgg, Sgs1, Sgs3, Sgs4, Sgs5, Sgs5bis, Sgs7,
Sgs8, SoxN, speck, spok, SrpRbeta, stw, Swip-1, tap, verm, wg, Ype, Zyx

GO term: molting cycle
The periodic casting off and regeneration of an outer covering of cuticle, feathers, hair, horns, skin, etc.
Identifier: GO:0042303
Parent terms: is a multicellular organismal process
Child terms with annotated genes: molting cycle, chitin-based cuticle (88); molting cycle process (34)
